Disease: combined D-2- and L-2-hydroxyglutaric aciduria
Species: Danio rerio
Database: Alliance of Genome Resources disease annotations
Description: A 2-hydroxyglutaric aciduria characterized by neonatal-onset encephalopathy with severe hypotonia, intractable seizures, respiratory distress, and lack of psychomotor development resulting in early death that has material basis in homozygous or compound heterozygous mutation in the SLC25A1 gene on chromosome 22q11.21.
Identifier: DOID:0111619
Synonyms: combined D-2-hydroxyglutaric acidemia and L-2-hydroxyglutaric acidemia; combined D-2-hydroxyglutaric aciduria and L-2-hydroxyglutaric aciduria; combined D,L-2-hydroxyglutaric aciduria; D2L2AD; D,L-2-HGA; D,L-2-hydroxyglutaric acidemia
Parent terms: is a 2-hydroxyglutaric aciduria; is a autosomal recessive disease
Evidence codes: IEA electronic annotation

Associated genes (2):
- slc25a1a (solute carrier family 25 member 1a): implicated via orthology, IEA based on SLC25A1 (Hsa), sea (Dme)
- slc25a1b (slc25a1 solute carrier family 25 member 1b): implicated via orthology, IEA based on SLC25A1 (Hsa), sea (Dme)
